# negative regulation of programmed necrotic cell death

Organism: Homo sapiens
Source: Gene Ontology annotations
Aspect: biological process
Evidence codes: IDA direct assay; IEA electronic annotation; IMP mutant phenotype

Any process that decreases the frequency, rate or extent of programmed necrotic cell death.

Genes annotated directly (3):
- NUPR1 (nuclear protein 1, transcriptional regulator): involved in, IMP PMID:30451898
- TMEM215 (transmembrane protein 215): acts upstream of or within, IMP (occurs in endothelial cell) PMID:30370660
- NOL3 (nucleolar protein 3): involved in, IEA

Complexes and other annotated entities (1):
- hsa-miR-155-5p: involved in, IDA (occurs in cardiac myoblast; occurs in late embryo; part of response to oxidative stress) PMID:20550618

Further genes annotated to more specific terms (21):
CASP2, MIR214, MIR223, MIR101-1, BIRC2, BIRC3, MAP3K7, ADPRS, PELI1, MIR22, MIR485, ARHGEF2, RIPK1, CASP8, YBX3, FZD9, BOK, MUTYH, SLC25A4, MIR221, CAV1

Identifier: GO:0062099
Parent terms: is a negative regulation of programmed cell death; is a regulation of programmed necrotic cell death
Regulates: negatively regulates programmed necrotic cell death
Child terms with annotated genes: negative regulation of necroptotic process (21)
